Compounds and their targets, DGIdb
Organism: Homo sapiens

PMID27215781-Compound-25: CNR2 (TTD)
PMID27215781-Compound-30: CNR2 (TTD)
PMID27215781-Compound-34: CNR2 (TTD)
Adamantyl derivative 1: CNR2 (TTD)
PMID27215781-Compound-12: CNR2 (TTD)
PMID27215781-Compound-19: CNR2 (TTD)
PMID27215781-Compound-31: CNR2 (TTD)
PMID27215781-Compound-32: CNR2 (TTD)
PMID27215781-Compound-33: CNR2 (TTD)
PMID27215781-Compound-4: CNR2 (TTD)
PMID27215781-Compound-13: CNR2 (TTD)
PMID27215781-Compound-27: CNR2 (TTD)
PMID27215781-Compound-29: CNR2 (TTD)
NONABINE: CNR2 (agonist; ChEMBL); CNR1 (agonist; ChEMBL)
SAD448: CNR2 (agonist; ChEMBL); CNR1 (agonist; ChEMBL)
GW842166: CNR2 (agonist; ChEMBL, GuideToPharmacology)
LY2828360: CNR2 (agonist; ChEMBL, GuideToPharmacology, TTD)
S-777469: CNR2 (agonist; ChEMBL, TTD)
TEDALINAB: CNR2 (agonist; ChEMBL, TTD)
PRS-211375: CNR2 (agonist; ChEMBL, TdgClinicalTrial)
AM1241: CNR2 (agonist; GuideToPharmacology)
JWH-133: CNR2 (agonist; GuideToPharmacology)
CANNABINOR: CNR2 (agonist; GuideToPharmacology)
L-759,656: CNR2 (agonist; GuideToPharmacology)
L-759,633: CNR2 (agonist; GuideToPharmacology)
[3H]HU-243: CNR2 (agonist; GuideToPharmacology)
AM7499: CNR2 (agonist; GuideToPharmacology)
VICASINABIN: CNR2 (agonist; GuideToPharmacology)
[3H]WIN55212-2: CNR2 (agonist; GuideToPharmacology); CNR1 (agonist; GuideToPharmacology)
JWH-018: CNR2 (agonist; GuideToPharmacology); CNR1 (agonist; GuideToPharmacology)
AZD1940: CNR2 (agonist; GuideToPharmacology); CNR1 (agonist; GuideToPharmacology)
AM2201: CNR2 (agonist; GuideToPharmacology); CNR1 (agonist; GuideToPharmacology)
SCH.336: CNR2 (agonist; GuideToPharmacology); CNR1 (agonist; GuideToPharmacology)
BMS-202: CNR2 (agonist; GuideToPharmacology); CNR1 (agonist; GuideToPharmacology)
LENABASUM: CNR2 (agonist; GuideToPharmacology); CNR1 (agonist; GuideToPharmacology); TNF (TTD)
NABILONE: CNR2 (agonist; GuideToPharmacology, TEND, TTD, TdgClinicalTrial); CNR1 (agonist; ChEMBL, GuideToPharmacology, TEND, TTD, TdgClinicalTrial)
AM10257: CNR2 (inhibitor; GuideToPharmacology)
SR144528: CNR2 (inhibitor; GuideToPharmacology)
COMPOUND C2 [PMID: 29990428]: CNR2 (modulator; GuideToPharmacology)
PEPCAN-12: CNR2 (modulator; GuideToPharmacology); CNR1 (modulator; GuideToPharmacology)
